Organism: Rattus norvegicus
Source: Gene Ontology annotations
Aspect: biological process
Evidence codes: IDA direct assay; IMP mutant phenotype; ISO sequence orthology

Genes annotated directly (6):
- Cacna1c (calcium voltage-gated channel subunit alpha1 C): involved in, IMP PMID:25675390
- Cacna1d (calcium voltage-gated channel subunit alpha1 D): involved in, IMP PMID:25675390
- Cacnb2 (calcium voltage-gated channel auxiliary subunit beta 2): involved in, IDA PMID:25533460
- G6pd (glucose-6-phosphate dehydrogenase): involved in, IMP PMID:23071515
- Mir1 (microRNA 1): involved in, ISO
- Mir1a-1 (microRNA 1a-1): involved in, ISO

GO term: positive regulation of calcium ion transmembrane transport via high voltage-gated calcium channel
Any process that activates or increases the frequency, rate or extent of calcium ion transmembrane transport via high voltage-gated calcium channel.
Identifier: GO:1904879
Synonyms: up regulation of generation of L-type calcium current; up-regulation of generation of L-type calcium current; upregulation of generation of L-type calcium current
Parent terms: is a regulation of calcium ion transmembrane transport via high voltage-gated calcium channel; is a positive regulation of calcium ion transmembrane transport
Regulates: positively regulates calcium ion transmembrane transport via high voltage-gated calcium channel
